Organism: Mus musculus
Source: MSigDB 2026.2.Mm, GO biological process

Members (19):
Adora2b, Agt, Cartpt, Chrnb2, Cxcl12, Grk2, Grm5, Htr6, Kcnb1, Oprk1, Oxt, Oxtr, Pcp4, Pink1, Plcd1, Rtn4, Slc18a1, Stx1a, Syt1

Gene list: GOBP_POSITIVE_REGULATION_OF_CATECHOLAMINE_SECRETION
positive regulation of catecholamine secretion
Exact source: GO:0033605
